protein methylesterase activity
Drosophila melanogaster, Gene Ontology annotations

Catalysis of the reaction: protein amino acid methyl ester + H2O = protein amino acid + methanol.

Identifier: GO:0051723
Synonyms: protein carboxylic ester hydrolase activity
Parent terms: is a carboxylic ester hydrolase activity; is a catalytic activity, acting on a protein
Aspect: molecular function
Evidence codes: IBA biological aspect of ancestor; IEA electronic annotation

Genes annotated directly (1):
- CG5068 (uncharacterized protein): enables, IEA; IBA
